Transcription factor: ZXDB (zinc finger X-linked duplicated B)
Species: Homo sapiens
Database: ChEA3 tissue library, retina
Content: genes co-expressed with the factor in samples of this tissue

Co-expressed genes (300):
EIF2S3 TCFL5 PRPS2 RTL10 YAP1 GCDH MAGEB17 ABCB7 MCAT NKRF MORF4L2 CTC-429P9.4 SPIN2B TMEM238 RBBP7 ZNF823 LENG9 PDHA1 ZNF324B MED31 GEMIN4 SMG8 MCRIP2P1 RHOG KCNK15
PCSK9 HCCS PRSS21 RPS24P17 DUSP9 PAGE1 HOXA11 CPS1 MAGEB2 ATXN10 C11orf86 CT83 MYO1E ALPP ALPI HOXA13 ZNF324 ALPG CDYL2 PTMAP4 HOXA10-HOXA9 C19orf44 AKAP8P1 RP3-406C18.1 HOXC11
MRPS35P3 MBTPS2 PGAP2 PHKA2 BST2 TCEAL1 CTC-295J13.3 MISP FOXN1 GMEB2 RP11-599B13.9 S100P RP11-313M3.1 AC006130.4 PHF5A PSCA ZNF57 SPINK6 NPY4R2 RAP2CP1 TNFSF9 SRMS AC092570.1 RP11-470B22.1 MAGEA3
ZBTB33 RP11-573D15.1 PNKDP1 TRAPPC2B CH17-38B12.4 CHMP2B PTGES NDUFV2P1 TTLL12 COPA MAGEB6 RP11-762N20.1 MAGEA9 APEX2 CIAO2A RP11-471M2.4 RP11-666O2.4 MAGEA12 RP1-4G17.5 TLX3 RP11-748H22.1 RRM1 SLC12A3 MAGEA6 MFSD12
POU2AF2 ETFA AVPI1 PDCD7 SLC27A2 STX10 AC087762.1 RP11-736N17.9 HOXA10 MTND3P1 RAB5IF RMDN3 EIF1P4 TEKTIP1 ST13 CTD-3222D19.2 SNRPD3 OSBPL5 ART1 MYC ZBTB45P2 MRM3 CTD-2139B15.1 MTCP1 SNRPCP5
ENPP7 NPY4R DNMT3L BIK OXCT1 EPPK1 MYZAP HOXC13 IGHV1OR15-4 RP11-361C13.1 MYPN CD24P2 RBBP9 EN2 ZNF565 LGALS9B KRT10-AS1 STUM CCN5 CABLES1 PKP3 TESC RPL18P13 AMER1 SLC25A24P1
KAZALD1 AKAP17A RP11-460N20.3 UBE2G1 ECEL1P1 NXT2 GATA2 ZFHX3 RP11-775A1.2 CTD-2583A14.11 ASS1P1 TLCD3A PSMG1 PON2 ARMCX3 CCT8 AC009133.22 MSLN RP11-810P12.1 RP1-169K13.3 EOLA2 ZNRF3 COL4A5 GLA ATP11C
AC084219.2 PRAC2 SLC7A5P2 GID8 HOXC10 IMPA2 ATG4A SSU72P6 HMG20B ABCC2 XRCC6 NONO IMP3 ACADVL TST ERMP1 RP1-142F18.2 SSR4P1 PRPS1 TPT1P12 RAD23A CALHM3 ZNF222 MED26 CA5BP1
SSTR1 MRM1 GDA FAM199X FAHD1 RP11-144G6.13 ABHD3 LDHAL6B CLDN7 BTG3 PDCD2L S100A4 UBE2A CH507-9B2.2 PRR23A CYB5B SCCPDH DDX28 MID1IP1 RNY4P13 YBEY STK26 PIERCE2 TCEAL9 PDCD5
ZCCHC3 SNX11 NDUFC2 PRR25 TIMM8A NKX2-3 FZD10 LPIN2 SLC25A17 RNF225 LY6K TMEM186 GLP2R HNRNPA1P33 ZG16B ZNF416 TSR1 TMEM14C SULT1A4 SPTSSA SSU72L4 VAMP7 SMIM10 MTMR1 AFG3L2
HDHD5 DERL2 GAPDHS SMS SAPCD2P3 RP11-495P10.9 NXT1 SCO2 EVPLL FTSJ1 DUT TSPAN8 RP11-864G5.8 MRI1 PITX1 DEPDC7 MLX EPGN SYCE2 NIPA2 MSLNL INTS14 FAM32A NANP RP11-266L9.4
ZBTB32 NXPE2 CARD10 DNPH1 C8orf33 RPL27 EIF4H POLA1 PRDX4 RP5-862P8.2 H3C9P CMPK1 NUP50 MED11 RAB9A BABAM1 VAPA MRPL36 CTU1 TRPC4AP SNRNP25 RLIM UPRT ZNF175 IFI30
